Transcription factor: SP4 (Sp4 transcription factor) (part 4 of 5)
Species: Homo sapiens
Database: UniBind robust binding sites
Method: ChIP-seq peaks with a well-placed motif match, within 1000 bases of a transcription start site; from most of the collection's experiments

Genes with a site, most supported first, continued:
THAP4, ING5, AC114730.2, ENSG00000215023, ENSG00000235151, PDCD1, ENSG00000233806, LINC03100, ENSG00000291147, C20orf96, NRSN2, NRSN2-AS1, TRIB3, RBCK1, CSNK2A1, SRXN1, SCRT2, ENSG00000270299, FAM110A, PSMF1, AL110114.1, TMEM74B, ENSG00000274269, RAD21L1, SNPH,
SDCBP2, SDCBP2-AS1, NSFL1C, SIRPA, AL117335.1, SNRPB, ZNF343, ENSG00000256566, NOP56, MIR1292, PCED1A, VPS16, PTPRA, MRPS26, LZTS3, ENSG00000289183, DDRGK1, ITPA, ENSG00000289494, SLC4A11, AL109976.1, ATRN, ADISSP, CDC25B, LINC01730,
ENSG00000274949, AP5S1, MAVS, PANK2, ENSG00000229539, RNF24, SMOX, ADRA1D, RASSF2, SLC23A2, PCNA, CDS2, GPCPD1, CHGB, TRMT6, MCM8, ENSG00000286235, LRRN4, FERMT1, TMX4, ENSG00000229766, PLCB4, PAK5, ANKEF1, SNAP25,
SNAP25-AS1, MKKS, AL050403.2, JAG1, BTBD3, ISM1, TASP1, SEL1L2, MACROD2, KIF16B, SNRPB2, AL034428.1, PCSK2, AL359511.3, DSTN, RRBP1, ZNF133, DZANK1, RNA5SP476, POLR3F, RBBP9, SEC23B, DTD1, SLC24A3, ENSG00000287430,
RIN2, AL121761.1, CFAP61, CRNKL1, ENSG00000280229, INSM1, RALGAPA2, KIZ, XRN2, AL117332.1, NKX2-4, LOC105372558, ENSG00000289431, FOXA2, THBD, NXT1, ENSG00000234832, LINC01431, GZF1, CST3, CST2, CST5, SYNDIG1, APMAP, AL035661.2,
ACSS1, ENTPD6, PYGB, ABHD12, GINS1, NINL, NANP, ZNF337-AS1, ZNF337, ENSG00000226465, HM13-AS1, ID1, ENSG00000289875, BCL2L1, TPX2, ENSG00000289492, FOXS1, TTLL9, DUSP15, PDRG1, XKR7, CCM2L, TM9SF4, TSPY26P, POFUT1,
PLAGL2, KIF3B, ENSG00000287850, ASXL1, NOL4L, COMMD7, ENSG00000285382, DNMT3B, MAPRE1, SNTA1, CBFA2T2, ACTL10, NECAB3, AL121906.1, E2F1, PXMP4, RALY, RALY-AS1, AHCY, ITCH, ENSG00000289720, PIGU, TP53INP2, ACSS2, MYH7B,
GSS, PROCR, MMP24, MMP24OS, ENSG00000235214, EIF6, UQCC1, GDF5, CEP250, ERGIC3, SPAG4, CPNE1, RBM12, RBM39, ENSG00000289872, PHF20, SCAND1, AL035420.1, NORAD, AL035420.3, EPB41L1, DLGAP4, TGIF2, DLGAP4-AS1, RAB5IF,
DSN1, MTCL2, SAMHD1, RBL1, AL136172.1, MROH8, RPN2, MANBAL, SRC, BLCAP, AL109614.1, CTNNBL1, VSTM2L, TTI1, RPRD1B, TGM2, SNHG11, RALGAPB, ARHGAP40, SLC32A1, ACTR5, PPP1R16B, SACK1D, DHX35, ENSG00000261431,
AL023803.3, MAFB, TOP1, PLCG1, PLCG1-AS1, ZHX3, LPIN3, CHD6, SRSF6, ENSG00000288000, L3MBTL1, IFT52, Z98752.4, MYBL2, RNU6-639P, TOX2, OSER1, OSER1-DT, FITM2, TTPAL, SERINC3, PKIG, ADA, CCN5, KCNK15,
LINC01260, RIMS4, YWHAB, AL008725.1, PABPC1L, TOMM34, STK4, STK4-DT, SYS1, SYS1-DBNDD2, DBNDD2, PIGT, WFDC2, TNNC2, SNX21, ACOT8, ZSWIM3, CTSA, NEURL2, PLTP, PCIF1, AL162458.1, ZNF335, SLC12A5, SLC12A5-AS1,
CD40, CDH22, SLC35H1, LOC124904917, ELMO2, SLC2A10, EYA2, ENSG00000289895, NCOA3, LINC00494, AL137078.1, PREX1, ARFGEF2, CSE1L, CSE1L-DT, STAU1, DDX27, ZNFX1, ZFAS1, SNORD12C, ENSG00000274760, ENSG00000277830, KCNB1, PTGIS, B4GALT5,
SLC9A8, RNF114, SNAI1, ENSG00000231265, UBE2V1, AL161937.1, LINC01275, LINC01273, CEBPB, CEBPB-AS1, LINC01271, PTPN1, RIPOR3, PARD6B, BCAS4, KCNG1, NFATC2, ZFP64, TSHZ2, ZNF217, AC006076.1, CYP24A1, DOK5, MIMS2, AURKA,
CSTF1, RTF2, TFAP2C, BMP7, LOC112268270, RBM38, CTCFL, PMEPA1, NKILA, ANKRD60, RAB22A, ENSG00000291067, VAPB, STX16, STX16-NPEPL1, AL139349.1, GNAS-AS1, ENSG00000274491, ENSG00000275069, GNAS, NELFCD, ENSG00000285091, CTSZ, ATP5F1E, ENSG00000289837,
PRELID3B, PHACTR3, SYCP2, FAM217B, PPP1R3D, CDH4, TAF4, LOC105372705, LSM14B, PSMA7, SS18L1, ENSG00000130703, ADRM1, LAMA5, RBBP8NL, LOC105372710, LOC105376995, ENSG00000174403, RPL7P3, ENSG00000273812, ENSG00000289634, SLCO4A1, AL357033.1, AL357033.3, LINC00659,
OGFR, TCFL5, DIDO1, GID8, BHLHE23, MIR124-3, YTHDF1, BIRC7, MIR3196, NKAIN4, FLJ16779, ARFGAP1, COL20A1, CHRNA4, LOC100130587, KCNQ2, PPDPF, PTK6, SRMS, FNDC11, HELZ2, STMN3, TNFRSF6B, ARFRP1, ZGPAT,
ABHD16B, TPD52L2, ENSG00000268858, ENSG00000290226, DNAJC5, MIR647, MIR1914, SAMD10, PRPF6, SOX18, TCEA2, OPRL1, RGS19, LKAAEAR1, MYT1, AL121581.2, PCMTD2, LOC102724023, LOC102724159, ENSG00000286155, LOC105377134, RBM11, ABCC13, HSPA13, NRIP1,
USP25, CXADR, BTG3, MRPL39, JAM2, ATP5PF, GABPA, ADAMTS1, HEMK2, USP16, AF129075.2, CCT8, ENSG00000156273, TIAM1, TIAM1-AS1, SOD1, ENSG00000234509, SCAF4, HUNK, MIS18A, URB1, ENSG00000256073, EVA1C, CFAP298, CFAP298-TCP10L,
SYNJ1, PAXBP1-AS1, OLIG2, OLIG1, AP000282.1, IFNAR2, IFNAR2-IL10RB, ENSG00000223799, IL10RB, IFNAR1, ENSG00000289238, TMEM50B, DNAJC28, GART, SON, DONSON, ITSN1, CRYZL1, SLC5A3, MRPS6, ENSG00000272657, RCAN1, ENSG00000288711, SETD4, ENSG00000236677,
CBR1, ENSG00000289001, ENSG00000226054, DOP1B, CBR3-AS1, MORC3, AP000692.2, CHAF1B, SIM2, HLCS, HLCS-AS1, TTC3, PIGP, VPS26C, AP001412.1, DYRK1A, AP001437.1, AP001437.2, KCNJ6, ERG, ETS2, PSMG1, AF129408.1, HMGN1, GET1,
GET1-SH3BGR, SH3BGR, B3GALT5, B3GALT5-AS1, BACE2, MIR3197, MX1, ENSG00000184012, ENSG00000227702, RIPK4, ENSG00000289513, PRDM15, AP001619.1, ZBTB21, ZNF295-AS1, ABCG1, RSPH1, RSPH1-DT, SLC37A1, PDE9A, AP001628.2, NDUFV3, PKNOX1, PDXK, CSTB,
RRP1, AGPAT3, ENSG00000289546, TRAPPC10, GATD3, DNMT3L, PFKL, CFAP410, AP001062.2, LRRC3, LRRC3-DT, UBE2G2, ENSG00000236519, SUMO3, PTTG1IP, ENSG00000289009, POFUT2, ENSG00000223768, MTCO1P3, COL18A1, ENSG00000273796, MIR6815, SLC19A1, ENSG00000288885, AL133493.2,
PCBP3, ENSG00000289224, COL6A2, ENSG00000227438, LSS, MCM3AP-AS1, AP001469.3, MCM3AP, YBEY, C21orf58, PCNT, PRMT2, ENSG00000289511, IL17RA, TMEM121B, LINC01664, HDHD5, HDHD5-AS1, ADA2, CECR2, BCL2L13, ATP6V1E1, BID, MICAL3, TMEM191B,
DGCR5, DGCR2, AC004471.1, ESS2, SLC25A1, CLTCL1, ENSG00000287146, HIRA, MRPL40, UFD1-AS1, C22orf39, AC000068.3, UFD1, CDC45, SEPTIN5, SEPT5-GP1BB, TBX1, GNB1L, RTL10, ENSG00000289960, TXNRD2, COMT, ARVCF, TANGO2, DGCR8,
TRMT2A, RANBP1, ZDHHC8, CCDC188, LINC00896, RTN4R, PRODHLP, DGCR6L, AC007663.3, CCDC74BP1, TMEM191A, SNAP29, PI4KA, CRKL, LINC01637, ENSG00000285314, THAP7, THAP7-AS1, P2RX6, ENSG00000284130, LRRC74B, ENSG00000206145, ENSG00000290799, HIC2, TMEM191C,
UBE2L3, YDJC, SDF2L1, LOC107985532, MIR301B, MIR130B, ENSG00000284630, YPEL1, MAPK1, PPM1F, ENSG00000224086, ENSG00000286129, IGLV1-47, IGLV1-44, ZNF280B, PRAME, PRAME-AS, ENSG00000253234, GNAZ, RSPH14, RAB36, BCR, BCRP8, ZDHHC8BP, ENSG00000234928,
ENSG00000224277, GUSBP11, ENSG00000290440, ZNF70, CHCHD10, SMARCB1, DERL3, SLC2A11, AP000350.5, MIF, CABIN1, SUSD2, SPECC1L, ENSG00000215464, SPECC1L-ADORA2A, ADORA2A, SNRPD3, GUCD1, GGT1, LRRC75B, LOC124905092, SGSM1, KIAA1671, LOC105372969, ENSG00000285690,
IGLL3P, CRYBB2P1, GRK3, GRK3-AS1, SEZ6L, LOC105372971, HPS4, SRRD, TFIP11, TFIP11-DT, TPST2, Z99774.1, MIATNB, ENSG00000275942, ENSG00000276991, MN1, PITPNB, TTC28-AS1, ENSG00000277460, TTC28, HSCB, CHEK2, ZNRF3, ZNRF3-AS1, KREMEN1,
EMID1, GAS2L1, AP1B1, ENSG00000290778, NEFH, THOC5, NIPSNAP1, NF2, ZMAT5, UQCR10, ASCC2, MTMR3, LIF-AS1, LIF, LIF-AS2, CASTOR1, TBC1D10A, SF3A1, CCDC157, RNF215, SEC14L2, GAL3ST1, PES1, TCN2, SLC35E4,
DUSP18, OSBP2, MORC2, TUG1, SMTN, SELENOM, INPP5J, PLA2G3, RNF185, MIR3928, LIMK2, PATZ1, ENSG00000213888, DRG1, EIF4ENIF1, AL096701.4, SFI1, PISD, PRR14L, DEPDC5, ENSG00000285404, YWHAH, YWHAH-AS1, ENSG00000230866, RTCB,
FBXO7, TIMP3, LARGE1, HMGXB4, TOM1, AL008635.1, Z82244.1, MCM5, RASD2, RBFOX2, Z95114.4, APOL2, MIR6819, MYH9, MYH9-DT, AL022313.2, TXN2, FOXRED2, EIF3D, CACNG2, ENSG00000234688, IFT27, PVALB, Z82185.1, MPST,
TST, KCTD17, C1QTNF6, ELFN2, MFNG, CARD10, CDC42EP1, GGA1, SH3BP1, ENSG00000285304, PDXP-DT, PDXP, TRIOBP, GCAT, ANKRD54, MIR658, MICALL1, SOX10, SLC16A8, PLA2G6, MAFF, TMEM184B, CSNK1E, KCNJ4, KDELR3,
DMC1, GTPBP1, SUN2, DNAL4, NPTXR, APOBEC3B, APOBEC3D, CBX7, AL031590.1, PDGFB, LOC124905119, RPL3, SNORD43, SYNGR1, TAB1, MGAT3, MIEF1, ATF4, RPS19BP1, TNRC6B, ENSG00000261202, ADSL, ENSG00000284431, SGSM3, MRTFA,
SLC25A17, ST13, XPNPEP3, RBX1, EP300, MIR1281, EP300-AS1, L3MBTL2, RANGAP1, ZC3H7B, TEF, ACO2, TOB2, ENSG00000289841, PHF5A, POLR3H, PMM1, DESI1, XRCC6, SNU13, C22orf46P, CCDC134, SREBF2, SHISA8, TNFRSF13C,
CENPM, SEPTIN3, NAGA, Z99716.2, SMDT1, NDUFA6, NDUFA6-DT, AL021878.2, TCF20, ENSG00000182057, LINC01315, LOC101927344, SERHL, RRP7A, SERHL2, RRP7BP, POLDIP3, Z93241.1, RNU12, ENSG00000274717, ARFGAP3, PACSIN2, TTLL1, MCAT, TSPO,
TTLL12, SCUBE1-AS2, SCUBE1-AS1, SCUBE1, MPPED1, PNPLA3, SAMM50, PARVB, RTL6, PRR5, PRR5-ARHGAP8, ARHGAP8, NUP50, NUP50-DT, KIAA0930, SIRAL2, FBLN1, ATXN10, WNT7B, LOC124905134, ENSG00000182257, AL121672.3, ENSG00000197182, MIR4763, MIRLET7B,
PPARA, CDPF1, ENSG00000289858, TTC38, GTSE1, GTSE1-DT, TRMU, CELSR1, ENSG00000288754, GRAMD4, CERK, TBC1D22A, TRCR1, ZBED4, ALG12, CRELD2, MIR6821, PANX2, SELENOO, TRABD-AS1, AL022328.1, TUBGCP6, ENSG00000288871, HDAC10, MAPK12,
MAPK11, CR559946.1, DENND6B, PPP6R2, SBF1, NCAPH2, LMF2, SCO2, SYCE3, CHKB, CHKB-DT, ARSA, ENSG00000289244, AC000050.1, ENSG00000251322, ENSG00000224318, TRNT1, CRBN, LRRN1, SETMAR, ITPR1, ITPR1-DT, BHLHE40, EDEM1, AC026202.2,
AC026202.3, RAD18, SRGAP3, SRGAP3-AS4, THUMPD3-AS1, MTMR14, BRPF1, OGG1, TADA3, ARPC4, ARPC4-TTLL3, TTLL3, RPUSD3, JAGN1, IL17RE, IL17RC, ENSG00000288550, CRELD1, AC022007.1, FANCD2, ENSG00000291078, BRK1, VHL, IRAK2, TATDN2,
ENSG00000272410, ENSG00000289763, SEC13, ATP2B2, SLC6A1, HRH1, ATG7, AC022001.3, VGLL4, SYN2, PPARG, MKRN2, RAF1, ENSG00000290072, CAND2, RPL32, IQSEC1, ENSG00000223398, HDAC11, HDAC11-AS1, CHCHD4, TMEM43, XPC, LSM3, SLC6A6,
GRIP2, AC090952.2, NR2C2, FGD5-AS1, RBSN, ENSG00000289750, CAPN7, COL6A4P1, SH3BP5, EAF1, METTL6, HACL1, BTD, ANKRD28, AC090945.1, DPH3, OXNAD1, RFTN1, PLCL2, TBC1D5, LOC105376975, SATB1, ENSG00000228956, RAB5A, EFHB,
KAT2B, SGO1, ENSG00000231304, UBE2E2, UBE2E2-DT, ENSG00000223791, RPL15, NKIRAS1, NR1D2, THRB, ENSG00000228791, ENSG00000272554, RARB, TOP2B, MIR4442, NGLY1, OXSM, SLC4A7, CMC1, AZI2, ZCWPW2, ENSG00000283563, RBMS3, TGFBR2, STT3B,
ENSG00000288926, OSBPL10, ZNF860, GPD1L, CMTM8, AC097639.1, CMTM7, CMTM6, DYNC1LI1, CNOT10, GLB1, TMPPE, CRTAP, SUSD5, FBXL2, LOC124909362, UBP1, CLASP2, PDCD6IP, PDCD6IP-DT, STAC, DCLK3, MLH1, EPM2AIP1, LRRFIP2,
ENSG00000290046, PLCD1, ACAA1, OXSR1, XYLB, ACVR2B, ACVR2B-AS1, WDR48, SCN11A, GORASP1, TTC21A, CSRNP1, AC092053.2, LOC105377035, SLC25A38, AC104850.2, MYRIP, EIF1B, ENTPD3-AS1, ENSG00000223797, ZNF621, CTNNB1, ULK4, TRAK1, VIPR1,
SS18L2, SEC22C, ENSG00000289558, NKTR, ZBTB47, ENSG00000230084, HHATL, HHATL-AS1, HIGD1A, ENSG00000280571, POMGNT2, ANO10, ABHD5, AC006058.3, TCAIM, AC104187.1, ENSG00000186448, ENSG00000233509, KIAA1143, KIF15, TMEM42, MIR564, EXOSC7, ZDHHC3, TMEM158,
LARS2, LIMD1, SACM1L, ENSG00000230530, FYCO1, ENSG00000288717, ALS2CL, TMIE, PTH1R, MYL3, CCDC12, NBEAL2, SETD2, ENSG00000227398, KIF9, KLHL18, PTPN23, PTPN23-DT, SCAP, ELP6, CSPG5, SMARCC1, DHX30, MAP4, CDC25A,
ZNF589, NME6, ENSG00000289043, PLXNB1, CCDC51, TMA7, ENSG00000164053, AC134772.1, SHISA5, PFKFB4, UQCRC1, SLC26A6, ENSG00000228350, NCKIPSD, IP6K2, PRKAR2A, PRKAR2A-AS1, SLC25A20, WDR6, NDUFAF3, DALRD3, MIR191, IMPDH2, AC137630.3, QRICH1,
ENSG00000290315, QARS1, USP19, LAMB2, CCDC71, KLHDC8B, USP4, GPX1, RHOA, TCTA, ENSG00000290318, NICN1, ENSG00000283189, DAG1, BSN, BSN-DT, APEH, AMIGO3, GMPPB, IP6K1, INKA1, TRAIP, CAMKV, MON1A, RBM6,
RBM5, SEMA3F, SLC38A3, MIR5787, GNAI2, SEMA3B, ENSG00000232352, HYAL3, NAA80, HYAL1, HYAL2, TUSC2, RASSF1, RASSF1-AS1, NPRL2, CYB561D2, ENSG00000272104, LOC101928965, HEMK1, CISH, MAPKAPK3, MANF, ENSG00000288988, DCAF1, TEX264,
LOC124906237, GRM2, PARP3, RRP9, PCBP4, ABHD14B, ABHD14A-ACY1, ABHD14A, ACY1, RPL29, DUSP7, POC1A, ALAS1, TWF2-DT, TWF2, PPM1M, WDR82, GLYCTK, SEMA3G, NT5DC2, UQCC5, GNL3, PBRM1, NEK4, STIMATE,
STIMATE-MUSTN1, SFMBT1, ENSG00000280417, RFT1, PRKCD, AC097015.1, TKT, DCP1A, CHDH, IL17RB, ACTR8, SELENOK, ENSG00000289063, CACNA2D3, WNT5A, WNT5A-AS1, ERC2, TASOR, ARHGEF3, AC097358.2, IL17RD, APPL1, HESX1, DENND6A, DENND6A-DT,
FLNB, ABHD6, RPP14, HTD2, PDHB, KCTD6, AC116036.2, FHIT, PTPRG, CEP15, PTPRG-AS1, CADPS, THOC7, ATXN7, SCAANT1, PRICKLE2-AS3, PRICKLE2, PRICKLE2-DT, ADAMTS9-AS2, ADAMTS9, MAGI1, SLC25A26, LRIG1, KBTBD8, AC020655.1,
SUCLG2, SUCLG2-DT, TAFA4, EOGT, ENSG00000244513, MITF, FOXP1, LOC105377155, LOC124909396, SHQ1, PPP4R2, FAM86DP, LINC02018, ROBO2, ROBO1, GBE1, CADM2, VGLL3, HTR1F, LOC105377198, CGGBP1, ZNF654, C3orf38, ARL13B, PROS1,
EPHA6, LOC124909397, CRYBG3, ENSG00000282527, RIOX2, AC026100.1, CLDND1, CLDND1-AS1, CPOX, ST3GAL6, ENSG00000239445, DCBLD2, AC091212.1, COL8A1, ENSG00000184220, TBC1D23, AC129803.1, NIT2, TOMM70, LNP1, TMEM45A, TFG, SENP7, PCNP, ZBTB11,
ZBTB11-AS1, NXPE3, NFKBIZ, ALCAM, CBLB, ENSG00000288848, ENSG00000242759, DUBR, BBX, IFT57, CIP2A, DZIP3, NECTIN3, ENSG00000242242, PLCXD2, PHLDB2, AC117509.1, C3orf52, SLC35A5, ATG3, RMP64, NEPRO-AS1, BOC, USF3, ZDHHC23,
AC128687.2, QTRT2, CCDC191, ZBTB20, AC026341.1, ENSG00000288896, AC092468.1, IGSF11, B4GALT4, ARHGAP31, ARHGAP31-AS1, POGLUT1, TIMMDC1, ENSG00000272662, GSK3B, GSK3B-DT, LRRC58, BTNL12P, FSTL1, RABL3, GTF2E1, STXBP5L, AC072026.2, GOLGB1, ENSG00000288868,
EAF2, IQCB1, ILDR1, FAM162A, MIX23, WDR5B, ENSG00000242531, WDR5B-DT, PARP9, DTX3L, HSPBAP1, SLC49A4, SEMA5B, SEC22A, ADCY5, HACD2, ENSG00000239523, MYLK, CCDC14, KALRN, UMPS, ENSG00000288713, ITGB5, HEG1, ZNF148,
ENSG00000289324, SNX4, OSBPL11, FAM86JP, LINC02614, AC092903.2, ALG1L1P, SLC41A3, SLC41A3-AS1, ALDH1L1, ALDH1L1-AS2, CHST13, TXNRD3, CHCHD6, ENSG00000288769, MIR6825, TPRA1, MCM2, PODXL2, MGLL, RNU2-37P, RUVBL1-AS1, GATA2, ENSG00000244300, RPN1,
RAB7A, ACAD9, ACAD9-DT, CFAP92, EFCC1, RAB43, ISY1, ISY1-RAB43, ENSG00000288996, HMCES, AC137695.3, ENSG00000206417, EFCAB12, MBD4, IFT122, PLXND1, TMCC1, TMCC1-DT, ENSG00000249846, FAM86HP, COL6A6, ATP2C1, ASTE1, NEK11, NUDT16,
NUDT16-DT, DNAJC13, NPHP3, NPHP3-AS1, NPHP3-ACAD11, TMEM108, CDV3, RAB6B, SLCO2A1, AMOTL2, ANAPC13, CEP63, ENSG00000288700, AC016931.1, PPP2R3A, MSL2, PCCB, STAG1, STAG1-DT, SLC35G2, NCK1, NCK1-DT, DZIP1L, ARMC8, NME9,
MRAS, CEP70, FAIM, MRPS22, COPB2, COPB2-DT, RBP1, NMNAT3, SLC25A36, SPSB4, PXYLP1, RASA2, RNF7, ENSG00000285558, TFDP2, XRN1, ATR, PLS1, TRPC1, AC072028.1, PCOLCE2, CHST2, DIPK2A, PLOD2, PLSCR4,
PLSCR1, AGTR1, HLTF, HLTF-AS1, HPS3, WWTR1, WWTR1-AS1, RNF13, TSC22D2, SERP1, EIF2A, ERICH6, ERICH6-AS1, SIAH2, ENSG00000289005, MED12L, IGSF10, P2RY1, RAP2B, AC117394.2, ENSG00000289885, ARHGEF26, ARHGEF26-AS1, DHX36, MME,
MISO1, SLC33A1, ENSG00000284952, LOC105374174, GMPS, TIPARP, LINC00886, ENSG00000240875, LINC00881, ENSG00000289409, RNA5SP146, AC092944.1, SHOX2, RSRC1, MLF1, MLF1-DT, GFM1, LXN, MFSD1, AC080013.5, IQCJ-SCHIP1, IL12A, C3orf80, IL12A-AS1, IFT80,
SMC4, TRIM59, TRIM59-IFT80, KPNA4, KRT8P12, PPM1L, ENSG00000260572, NMD3, SPTSSB, PDCD10, SERPINI1, GOLIM4, AC069243.1, ENSG00000206120, MECOM, MYNN, LRRC34, LRRIQ4, SEC62, FHL1P1, GPR160, PHC3, PRKCI, SKIL, AC026316.2,
RPL22L1, EIF5A2, AC061708.1, TNIK, ENSG00000279673, PLD1, FNDC3B, TBL1XR1, PIK3CA, PIK3CA-DT, ENSG00000240429, ZNF639, MFN1, ACTL6A, NDUFB5, MRPL47, ENSG00000288698, USP13, CCDC39-AS1, CCDC39, FXR1, SOX2, ENSG00000289435, AC084211.1, ATP11B,
ENSG00000240063, DCUN1D1, MCCC1, LAMP3, B3GNT5, SNHG33, KLHL24, YEATS2, PARL, RPSAP31, ENSG00000283765, ABCC5, EIF2B5, ENSG00000272721, AC131235.3, AP2M1, ABCF3, VWA5B2, MIR1224, ALG3, EEF1AKMT4, EEF1AKMT4-ECE2, CAMK2N2, PSMD2, EIF4G1,
FAM131A, POLR2H, THPO, CHRD, EPHB3, MAGEF1, LOC107986163, VPS8, EHHADH, MIR5588, MAP3K13, TMEM41A, TMEM41A-DT, SENP2, IGF2BP2, TRA2B, ETV5, DGKG, EIF4A2, AC112907.3, RFC4, ST6GAL1, RPL39L, LPP, LPP-AS2,
TPRG1, ENSG00000234076, P3H2, P3H2-AS1, GMNC, CCDC50, FGF12, FGF12-AS2, OPA1, EEF1A1P23, LINC02026, ENSG00000289385, LINC02048, ATP13A3, ENSG00000233058, TMEM44, ENSG00000229334, LSG1, LINC01972, LINC01968, LOC124909475, XXYLT1, ACAP2, PPP1R2, AC069213.1,
APOD, SDHAP2, AC233280.1, TNK2, ENSG00000289747, ENSG00000260261, SDHAP1, TFRC, PCYT1A, DYNLT2B, TM4SF19-AS1, ENSG00000272741, UBXN7, UBXN7-AS1, RNF168, FBXO45, WDR53, ENSG00000232065, PIGX, CEP19, PAK2, SENP5, ENSG00000289446, MELTF-AS1, MELTF,
DLG1, DLG1-AS1, BDH1, SDHAP4, RUBCN, FYTTD1, DRC9, LMLN, ENSG00000226435, ENSG00000291192, ENSG00000290937, ZNF721, ABCA11P, TMEM271, NEUID, PCGF3, PCGF3-AS1, CPLX1, DGKQ, IDUA, FGFRL1, ENSG00000273179, CTBP1-AS, MAEA, UVSSA,
AC147067.1, FAM53A, SLBP, TACC3, TMEM129, FGFR3, LETM1, NSD2, NELFA, NICOL1, ASPNAT, POLN, HAUS3, ENSG00000290263, MXD4, ZFYVE28, CFAP99, AL645924.1, RNF4, FAM193A, TNIP2, SH3BP2, ADD1, SLC75A1, ENSG00000249673,
NOP14, GRK4, HTT, HTT-AS, RGS12, DOK7, LRPAP1, ENSG00000250986, FAM86EP, ENSG00000253917, TMEM128, ENSG00000289032, LYAR, ZBTB49, NSG1, STX18, STX18-AS1, MSX1, STK32B, EVC, CRMP1, ENSG00000287786, JAKMIP1-DT, WFS1, ENSG00000286176,
PPP2R2C, MAN2B2, MRFAP1L2, LINC02482, LINC02481, KIAA0232, TBC1D14, AC097382.3, TADA2B, CFAP184, GRPEL1, ENSG00000245468, PSAPL1, AFAP1, LOC389199, ABLIM2, ENSG00000290015, SH3TC1, HTRA3, ACOX3, GPR78, CPZ, ENSG00000258507, HMX1, FAM86KP,
LOC105369250, FAM86MP, AC105916.1, WDR1, RNA5SP155, ENSG00000289865, HS3ST1, ENSG00000287778, RAB28, NKX3-2, CPEB2, CC2D2A, FBXL5, ZBED11, ENSG00000288606, QDPR, LAP3, LCORL, SLIT2, ADGRA3, DHX15, CCDC149, PI4K2B, ZCCHC4, ANAPC4,
SEL1L3, SMIM20, RBPJ, TBC1D19, STIM2, STIM2-AS1, ENSG00000288940, PCDH7, LINC02506, ARAP2, ARAP2-AS1, RELL1, PGM2, KLF3, ENSG00000231160, FAM114A1, MIR574, KLHL5, WDR19, ENSG00000249207, RFC1, UGDH, UGDH-AS1, SMIM14, SMIM14-DT,
UBE2K, PDS5A, N4BP2, ENSG00000205794, RBM47, APBB2, UCHL1, UCHL1-DT, LIMCH1, TMEM33, ENSG00000249771, BEND4, ATP8A1, ENSG00000260519, KCTD8, COMMD8, LOC107986277, ATP10D, ENSG00000286294, CORIN, NFXL1, NIPAL1, CNGA1, TEC, SLAIN2,
FRYL, OCIAD1, OCIAD2, DCUN1D4, USP46, SNORA26, DANCR, LOC107986281, MIR4449, AC104066.4, ERVMER34-1, RASL11B, SCFD2, KIT, KDR, SRD5A3, ENSG00000288695, TMEM165, SRD5A3-AS1, CLOCK, ENSG00000272969, NMU, EXOC1, CEP135, PAICS,
PPAT, SRP72, ENSG00000289393, SPMAP2L, HOPX, SPINK2, REST, IGFBP7, IGFBP7-AS1, AC111197.1, ADGRL3, EPHA5, EPHA5-AS1, CENPC, UBA6, UBA6-DT, YTHDC1, RUFY3, AC009570.1, GRSF1, MOB1B, MOB1B-AS1, DCK, SLC4A4, ADAMTS3,
ANKRD17, ANKRD17-DT, CXCL6, CXCL1, ENSG00000250339, CXCL3, CXCL2, ENSG00000289241, MTHFD2L, AC093677.2, AREG, BTC, RCHY1, THAP6, CDKL2, G3BP2, USO1, NAAA, SDAD1, NUP54, ENSG00000286074, SCARB2, FAM47E, STBD1, ENSG00000289515,
SOWAHB, CCNI, ENSG00000289496, CCNG2, CNOT6L, ENSG00000289379, MRPL1, FRAS1, PAQR3, ENSG00000249307, ANTXR2, PRDM8, PRDM8-AS1, FGF5, CFAP299, RASGEF1B, ENSG00000284516, HNRNPD, ENSG00000272677, HNRNPDL, TMEM150C, SEC31A, THAP9, THAP9-AS1, LIN54,
COPS4, PLAC8, HPSE, HELQ, MRPS18C, ABRAXAS1, GPAT3, NKX6-1, CDS1, WDFY3, WDFY3-AS2, ARHGAP24, MAPK10, PTPN13, C4orf36, AFF1, KLHL8, PKD2, AC131944.1, ENSG00000289034, ABCG2, HERC5, PYURF, PIGY, PIGY-DT,
HERC3, FAM13A, TIGD2, GPRIN3, SNCA, SNCA-AS1, CCSER1, PDLIM5, BMPR1B, ENSG00000249599, UNC5C, ENSG00000271474, STPG2, RAP1GDS1, ENSG00000214559, ENSG00000289532, TSPAN5, ENSG00000260641, EIF4E, AC019131.1, METAP1, ADH5, LOC100507053, MTTP, TRMT10A,
LAMTOR3, DNAJB14, H2AZ1, ENSG00000245322, DDIT4L, DDIT4L-AS1, PPP3CA, PPP3CA-DT, SLC39A8, NFKB1, AF213884.3, MANBA, UBE2D3, ENSG00000246560, CISD2, SLC9B1, CENPE, CXXC4-AS1, CXXC4, TET2, PPA2, GSTCD, INTS12, NPNT, DKK2,
PAPSS1, SGMS2, CYP2U1, CYP2U1-AS1, HADH, LEF1, RPL34, RPL34-DT, OSTC, COL25A1, COL25A1-DT, SEC24B, SEC24B-AS1, MCUB, CASP6, GAR1, GAR1-DT, PITX2, FAM241A, AP1AR, ENSG00000260526, TIFA, NEUROG2-AS1, ZGRF1, LARP7,
CAMK2D, UGT8, NDST3, SNHG8, SNORA24, PRSS12, METTL14, METTL14-DT, SEC24D, SYNPO2, USP53, ENSG00000178636, ARLN, PDE5A, QRFPR, CCNA2, BBS7, BBS7-DT, TRPC3-AS1, BLTP1, BBS12, ENSG00000224786, FGF2, AFG2A, NUDT6,
SPRY1, ANKRD50, FAT4, AC097462.3, PLK4, MFSD8, ABHD18, LARP1B, PGRMC2, JADE1, SCLT1, C4orf33, PCDH10, PCDH10-DT, PCDH18, ELF2, ENSG00000288785, MGARP, NDUFC1, NAA15, RAB33B, RAB33B-AS1, ENSG00000145391, AC112236.2, SCOC,
ENSG00000196951, ELMOD2, TBC1D9, ENSG00000273472, NOAZFP, IL15, USP38, USP38-DT, GAB1, SMARCA5, HHIP, HHIP-AS1, OTUD4, ENSG00000151611, SLC10A7, POU4F2, TTC29, TMEM184C, ENSG00000251298, PRMT9, ARHGAP10, NR3C2, ENSG00000287292, DCLK2, LRBA,
RPS3A, SH3D19, GATB, FBXW7, MIR4453HG, MIR4453, ARFIP1, TIGD4, FHDC1, ENSG00000287642, TRIM2, ENSG00000288637, MND1, TMEM131L, DCHS2, GUCY1A1, GUCY1B1, PDGFC, ENSG00000250622, TMEM144, ETFDH, C4orf46, FNIP2, RAPGEF2, FSTL5,
NAF1, TMEM192, MSMO1, DDX60, PALLD, SH3RF1, NEK1, CLCN3, HPF1, ENSG00000198948, AADAT, GALNT7, GALNT7-DT, HMGB2, ENSG00000288728, SAP30-DT, SAP30, HAND2, HAND2-AS1, GLRA3, GPM6A, WDR17, SPCS3, SPCS3-AS1, ENSG00000289149,
NEIL3, AGA, AC108169.1, WWC2, WWC2-AS2, CDKN2AIP, ING2, ING2-DT, STOX2, AC099343.2, IRF2, IRF2-DT, AC099343.4, ENSG00000271538, CASP3, PRIMPOL, CENPU, ACSL1, SLC25A4, SNX25, CFAP97, LRP2BP, ANKRD37, UFSP2, CFAP96,
CCDC110, ENSG00000249679, PDLIM3, FAM149A, CYP4V2, FLJ38576, FRG1, FRG1-DT, ENSG00000271307, PLEKHG4B, ENSG00000248925, PDCD6, PDCD6-AHRR, SLC9A3-OT1, ENSG00000250385, CEP72, ENSG00000249650, TPPP, ENSG00000289088, ZDHHC11B, LOC124906471, BRD9, TRIP13, AC116351.2, NKD2,
SLC12A7, TERT, ENSG00000279908, LPCAT1, ENSG00000271119, ENSG00000291055, ENSG00000188002, SDHAP3, ADAMTS16, ADAMTS16-DT, ICE1, ICE1-DT, MED10, ENSG00000287031, NSUN2, SRD5A1, TENT4A, ENSG00000205976, ADCY2, CFAP90, LINC02226, MIR4458HG, AC091965.1, LOC100419318, CMBL,
MARCHF6, MARCHF6-DT, ANKRD33B, ENSG00000250106, DAP, DAP-DT, DNAH5, TRIO, OTULINL, ANKH, ENSG00000272057, ZNF622, ENSG00000289112, RETREG1, AC022113.1, MYO10, BASP1, BASP1-AS1, GUSBP1, PRDM9, PURPL, C5orf22, DROSHA, PDZD2, MTMR12,
ZFR, SUB1, TARS1, ENSG00000249572, ADAMTS12, AMACR, ENSG00000289791, RAI14, RAD1, BRIX1, DNAJC21, UGT3A2, SKP2, LMBRD2, NADK2, RANBP3L, SLC1A3, NIPBL-DT, CPLANE1, CPLANE1-AS1, NUP155, GDNF, ENSG00000248587, EGFLAM, LIFR,
LIFR-AS1, OSMR, ENSG00000249740, DAB2, ENSG00000289699, PTGER4, ENSG00000289540, TTC33, PRKAA1, ENSG00000288911, RPL37, OXCT1, ENSG00000248668, RIMOC1, FBXO4, GHR, ENSG00000177738, ENSG00000251131, ANXA2R, ZBTB35, NIM1K, HMGCS1, TMEM267, AC114956.3, C5orf34,
AC114956.1, PAIP1, NNT, ENSG00000248092, MRPS30, MRPS30-DT, EMB, PARP8, AC008808.2, PELO, ITGA1, PELO-AS1, ITGA2, NDUFS4, ARL15, ENSG00000288957, ENSG00000249069, CDC20B, MIR449C, MCIDAS, CCNO, CCNO-DT, MTREX, DHX29, PLPP1,
SLC38A9, IL6ST, IL6ST-DT, ENSG00000248727, MAP3K1, SETD9, MIER3, GPBP1, ENSG00000289152, PLK2, RAB3C, PDE4D, PDE4D-AS1, DEPDC1B, ENSG00000287434, ELOVL7, ERCC8, NDUFAF2, SMIM15, ENSG00000251279, ZSWIM6, ENSG00000288936, KIF2A, ENSG00000288643, DIMT1,
IPO11, SREK1IP1, CWC27, ADAMTS6, NLN, SGTB, ERBIN, ENSG00000269961, SREK1, AC025442.1, MAST4, ENSG00000229666, SLC30A5, CCNB1, AC010273.2, CENPH, ENSG00000280187, KGD4, CDK7, AK6, RAD17, TAF9, MARVELD2, OCLN, MCCC2,
MAP1B, ENSG00000285804, MRPS27, PTCD2, TNPO1, ENSG00000249085, LOC340090, FOXD1, ANKRA2, UTP15, HEXB, ENC1, FAM169A, ENSG00000271714, GCNT4, ANKRD31, CERT1, POLK, POC5, SV2C, ENSG00000248127, IQGAP2, F2RL1, ENSG00000289924, AGGF1,
ENSG00000285000, ZBED3, ZBED3-AS1, PDE8B, TBCA, AC108482.2, AP3B1, SCAMP1, SCAMP1-AS1, LHFPL2, ARSB, HOMER1, TENT2, MTX3, SERINC5, ENSG00000288741, ZFYVE16, ENSG00000289317, ANKRD34B, MSH3, DHFR, CKMT2, ZCCHC9, CKMT2-AS1, SSBP2,
ATG10, RPS23, XRCC4, TMEM167A, VCAN, EDIL3, EDIL3-DT, COX7C, RASA1, CCNH, ENSG00000285190, ENSG00000289462, TMEM161B, TMEM161B-DT, MEF2C-AS2, ENSG00000245526, ENSG00000289008, MEF2C, MEF2C-AS1, CETN3, CETN3-AS1, POLR3G, MBLAC2, LYSMD3, ADGRV1,
ARRDC3-AS1, NR2F1, MIR2277, ENSG00000287180, ARB2A, ARB2A-DT, SLF1, KIAA0825, AC025766.1, MCTP1, ARSK, SKIC3, RFESD, RHOBTB3, AC008840.1, GLRX, ELL2, AC104123.1, CAST, ERAP1, LNPEP, AC009126.1, RIOK2, AC008883.3, RGMB,
RGMB-AS1, CHD1, LOC100289230, ST8SIA4, ENSG00000289912, SLCO4C1, PAM, GIN1, PPIP5K2, MACIR, NUDT12, PJA2, MAN2A1, TSLP, WDR36, AC008572.1, CAMK4, STARD4, STARD4-AS1, NREP, ENSG00000224032, SNORA13, EPB41L4A, EPB41L4A-DT, APC,
SRP19, REEP5, DCP2, MCC, YTHDC2, TRIM36, CCDC112, FEM1C, TMED7, TMED7-TICAM2, ATG12, AP3S1, SEMA6A, SEMA6A-AS2, DTWD2, DMXL1, ENSG00000249494, TNFAIP8, HSD17B4, SRFBP1, LOX, SNCAIP, ENSG00000272139, SNX2, SNX24,
PPIC, ENSG00000249996, PRDM6, PRDM6-AS1, CEP120, ENSG00000249112, ZNF608, GRAMD2B, ALDH7A1, LMNB1, LMNB1-DT, MARCHF3, MEGF10, MEGF10-DT, SLC12A2, SLC12A2-DT, FBN2, ISOC1, CHSY3, HINT1, LYRM7, CDC42SE2, RAPGEF6, FNIP1, ENSG00000273217,
ENSG00000279584, P4HA2, SLC22A4, SLC22A5, MIR3936HG, ENSG00000197536, ENSG00000283782, IRF1, RAD50, CCNI2, SHROOM1, GDF9, UQCRQ, AFF4, AFF4-DT, ZCCHC10, ENSG00000287054, HSPA4, ENSG00000279691, AC113410.4, C5orf15, VDAC1, AC008608.2, TCF7, SKP1,
PPP2CA, MIR3661, ENSG00000270177, ENSG00000272772, CDKL3, UBE2B, ENSG00000273345, LINC01843, JADE2, SAR1B, CAMLG, DDX46, PCBD2, ENSG00000279799, PITX1, AC008406.3, MACROH2A1, AC026691.1, NEUROG1, ENSG00000164616, SMAD5, ENSG00000274934, ENSG00000275646, ENSG00000277524, HNRNPA0,
WNT8A, BRD8, KIF20A, CDC23, CDC25C, ENSG00000120709, KDM3B, EGR1, ENSG00000289267, HSPA9, CTNNA1, CTNNA1-AS1, SIL1, ENSG00000280987, SNHG4, MATR3, PAIP2, SPATA24, STING1, UBE2D2, CXXC5, CXXC5-AS1, PSD2, NRG2, PURA,
LOC124900193, ENSG00000254363, CYSTM1, HBEGF, ANKHD1, ANKHD1-EIF4EBP3, EIF4EBP3, APBB3, SLC35A4, MIR6831, TMCO6, IK, NDUFA2, MIR3655, WDR55, HARS2, HARS1, ZMAT2, VTRNA1-3, PCDHAC1, PCDHAC2, AC010223.1, ENSG00000288892, TAF7, ENSG00000288095,
DIAPH1, ENSG00000228737, RELL2, HDAC3, FCHSD1, ARAP3, ENSG00000289478, PCDH1, DELE1, RNF14, NDFIP1, ARHGAP26, NR3C1, YIPF5, KCTD16, PRELID2, LARS1, RBM27, RBM27-POU4F3, TCERG1, STK32A, ENSG00000250343, DPYSL3, JAKMIP2, FBXO38,
ENSG00000247199, ADRB2, ABLIM3, AFAP1L1, PCYOX1L, ENSG00000253618, ENSG00000249669, CSNK1A1, ARHGEF37, PPARGC1B, HMGXB3, TIGD6, CSF1R, ARSI, TCOF1, RPS14, ENSG00000254333, ENSG00000253852, SYNPO-AS2, RBM22, SMIM3, ZNF300, GPX3, TNIP1, ENSG00000289970,
ANXA6, AC008641.1, CCDC69, GM2A, SLC36A1, SPARC, ATOX1, GALNT10, SAP30L, SAP30L-AS1, HAND1, LARP1, CNOT8, GEMIN5, HAVCR2, MED7, CYFIP2, ENSG00000253653, NIPAL4, ENSG00000285868, ADAM19, THG1L, LSM11, CLINT1, EBF1,
LINC02202, RNF145, AC134043.2, UBLCP1, ENSG00000288764, IL12B, ENSG00000249738, ADRA1B, PWWP2A, CCNJL, C1QTNF2, PTTG1, CCNG1, ENSG00000254186, MAT2B, ENSG00000253978, WWC1, FBLL1, PANK3, SLIT3, RANBP17, TLX3, ENSG00000275038, NPM1, FGF18,
FBXW11, ENSG00000288799, STK10, UBTD2, SH3PXD2B, NEURL1B, DUSP1, LOC105377730, ERGIC1, RPL26L1, RPL26L1-AS1, ATP6V0E1, CREBRF, BNIP1, ENSG00000253172, BOD1, CPEB4, ENSG00000251670, MIR4634, SFXN1, HRH2, AC139493.2, KIAA1191, NOP16, HIGD2A,
CLTB, FAF2, RNF44, CDHR2, GPRIN1, SNCB, EIF4E1B, TSPAN17, UNC5A, FGFR4, NSD1, MXD3, LMAN2, GRK6, PRR7, ENSG00000246334, DBN1, PDLIM7, DDX41, FAM193B, ENSG00000272459, TMED9, B4GALT7, N4BP3, RMND5B,
NHP2, ENSG00000289726, HNRNPAB, PHYKPL, COL23A1, CLK4, ZNF354A, ZNF354B, ZNF879, RUFY1, HNRNPH1, CANX, MAML1, SQSTM1, MRNIP, MRNIP-DT, TBC1D9B, RNF130, RASGEF1C, MAPK9, MAPK9-DT, GFPT2, CNOT6, MGAT1, ENSG00000280161,
ZFP62, FOXO1B, LINC01962, ENSG00000250222, TRIM7, AC008443.9, TRIM41, ENSG00000233937, AC008443.3, DUSP22, ENSG00000287265, IRF4, EXOC2, ENSG00000271727, FOXQ1, FOXC1, GMDS, GMDS-DT, LINC01600, LINC02521, SERPINB1, SERPINB6, LINC01011, NQO2, NQO2-AS1
